Gene set: JJN3
Species: Homo sapiens
Database: Harmonizome dataset DepMap CRISPR Gene Dependency
Description: cell line derived from haematopoietic_and_lymphoid_tissue (Cancer Cell Line Encyclopedia)
Link: https://depmap.org/portal/cell_line/ACH-000653
Set type: cell line
Association: gene-cell line associations by sensitivity of cell line to gene knockdown
Measurement: relative cell proliferation

Genes (673):
CIITA, POU2AF3, DTX2, F12, PPP5C, TSPAN7, HEXIM2, NFKB1, GRK6, PTPN5, RELB, PPP2R5D, OAF, SLITRK5, SMG9, DDIT4, PRF1, TMEM26, TMIE, BTN1A1, C6orf120, ALX4, HES2, FSD1, INCA1,
PLCB2, TBC1D1, ACAD10, PVR, TMEM222, IL17RE, KLHL32, BLOC1S3, SERPINE2, COMMD7, YWHAQ, NFKB2, UBAP1L, C3orf62, BCL2, ZNF296, FAM135A, MUC12, TRIM62, CHUK, NPEPL1, SLC4A3, PKHD1, SCAF8, TMEM161B,
SPOCK2, FOXF2, CREG1, BATF, SLC9A5, GIMAP1, WASHC4, NAIF1, TMEM160, C2CD2L, IKBKB, FAM110D, EFNA4, IKZF3, POU2AF1, CARMIL2, ZNF281, MAN1C1, TRIM29, CCR1, HSPA12B, MARCHF2, EIF4ENIF1, MYL11, GPR4,
PSMB9, PTPN7, ANKRD12, GABRR1, GDE1, MAF, KRTAP10-8, ESPNL, DMXL1, DDX53, PTGIR, SCGB1D2, NPR3, DCAKD, ISL2, HINT2, C5AR1, ADIPOR2, TARBP2, DRC10, SMARCD2, PSMB8, NOXRED1, CORO2A, PF4V1,
SMPDL3B, TPST1, STAC, NR1D2, XPO4, PRDM1, PLTP, SGPL1, CCND2, HMGB2, POU2F1, MCM8, MKNK2, COQ10B, XCL1, EVA1C, MATN3, CUEDC1, DACT3, EDAR, BCL7A, INAFM1, MAPK13, NSG1, PLD2,
VKORC1L1, LDAF1, IRF4, CILK1, CCR7, DYNAP, THBS1, PIM2, FXYD1, ACSL4, B4GALT1, TAC4, STMN2, ABCF3, DRD2, ACVR1C, NUDT3, CDCP2, FGF10, INO80D, PDE9A, SLC7A2, KSR1, MAST3, GBA2,
EFCAB12, ZNF506, FGFBP3, SHF, SLC25A29, ADAP2, TNN, WASHC3, NMUR2, TEPSIN, UGT1A4, CD55, VPS8, FASTKD4, TOR1B, UCP2, ASPRV1, SRRM4, GJB4, NRAS, NFE2, OR2J3, CDH7, SPATS2, PON1,
CXXC4, TEX44, COA1, PRRX1, SLC35A3, TFPT, GORASP1, OR4E2, SLIT1, NFATC3, TMEM200B, HES7, APBA2, NANOS2, SSX7, RUNX2, DEPDC5, CNBP, CIZ1, MYO9B, ERO1A, CLEC16A, OGFR, SFR1, DOP1A,
CRYGC, KHDRBS3, NAPEPLD, SYT6, FNDC3A, PTCHD1, CRTC2, SLC35D4, STEAP1, SIMC1, RCN1, TMEM276, LIPT1, ZC3H10, MNT, PRR23C, PNRC1, IP6K2, NACC1, WDR81, DDX39A, PLA2G4E, ZKSCAN3, PAK6, CRYBA4,
STAU1, POPDC2, MAFK, RHBDL3, RNF169, APOA1, FBLN2, CAMSAP1, NT5C3B, KBTBD8, SLAIN1, MECP2, CHST6, AQP12B, BEGAIN, SLC23A2, GPA33, COX14, ROCK1, OR51B4, SLC2A13, RAB5C, GPR26, IL12RB1, RSPO1,
CAMK2B, PLA2G1B, BCAT2, SLC6A8, FAXDC2, UBE2A, RDH13, PNMA6A, BHMT, CLIP2, RBM15B, FLI1, ST6GALNAC6, IMPA2, SLC4A1, B3GNT8, IDS, RAB24, AADACL3, HOXD3, IWS1, SCAF4, ZCCHC2, LBP, ZNF683,
NOS1, KAZN, RNF26, SLC35G3, MAPK8IP1, GATM, RHEBL1, COMP, IFITM10, CYP2A13, TMOD2, ITPK1, RAD52, EIF4EBP2, PRKAA2, NEFH, CYRIB, PRAMEF20, SLC31A1, ALS2, DLK2, GIGYF2, MYB, NEUROD2, SLC38A12,
HLA-C, ALDH18A1, GJA5, ZNF469, TMEM87A, MCTP1, TNFRSF13C, ATP2B1, PDYN, FMR1NB, ADK, CSTPP1, DUSP18, DRC5, CDC42EP4, WHR1, VPS39, H2BC10, ZFYVE19, OR10H1, FBXL6, FNBP1L, CKAP4, SGK1, SMARCD1,
DUS2, CRMP1, FAM193A, CFAP300, C1QTNF5, SFN, MED16, IVD, CRYGN, ARID1A, NT5E, TKFC, RAG1, PSG8, SCN4B, AGPS, NFKBIB, CTDSPL2, SCN2B, ZNF785, FTL, POU4F2, HOXA7, PFKP, FMNL1,
BLM, CDK5, JRKL, SORCS1, PARP10, DSCAML1, TRIM5, SLC35D1, RAD51B, FRMD4B, ANKRD61, SAFB2, PDCD6, GPR78, RNF5, SCO2, GCLC, GABARAPL1, BMP8A, HOXD13, EPN2, SLC10A4, JAML, TMX1, METTL25B,
TSC2, GAB4, PRR3, AMFR, EPB41L4A, TRMT9B, ADAMTS16, ARID4B, ZNF106, PLPPR1, NCOA5, NEUROG3, TAP1, IQCC, CDC50A, C1orf216, CCDC6, LRRC59, SAG, DCAF15, TMEM69, CAMK1, AFF1, RNF139, GUCD1,
PCDHA11, SLC71A2, MIEF1, FBXO11, C19orf44, ERCC5, NKX2-5, HAX1, PLCE1, OR52A5, TMEM59L, BOD1L2, PAXIP1, EPSTI1, LZIC, CDC37L1, PHF13, CLPS, PPP1R17, TRIM4, SLMAP, PTAR1, SIPA1, TCF20, RSRC2,
CAMKV, SSTR2, ATXN2, ANP32E, ZDHHC18, LUZP2, SETD1B, IL40, SRSF4, HCN4, PPP1R16B, NPM3, AKTIP, CBFB, TLCD3B, TNFRSF8, ATP1B3, MED23, GABBR2, DCK, CA4, ARID3C, PPP2R5E, ANO1, TM7SF2,
NEK10, AK2, BBC3, COL7A1, C6orf15, PPP4R3A, HSPG2, RAB13, FER1L6, RMI2, TGIF2, SLC35F6, PTPN3, DNMT3B, COX15, OR11H6, PSD, HSPB1, KRABD5, CCDC28B, MAP7D3, CUZD1, VMA21, CBLN2, HUS1B,
P2RY14, GDF7, HS3ST1, PHLPP2, FURIN, CDH5, REEP4, SYT16, STYK1, CDYL2, ATXN2L, ODAD1, ALLC, SELENOP, TNXB, SLC25A35, RBM18, ZNF32, ZFP41, CHD6, CAMSAP2, CHCHD10, MATCAP1, SYT11, FBXL7,
USH1G, C3orf38, LILRB2, STK38, SLC20A1, TRAPPC6A, PBX2, PRKAG1, CARS2, FGD4, SHTN1, NFATC2IP, EIF4E1B, L3MBTL3, NBEAL1, RNFT2, ME3, RELN, OR52L1, LHX4, SMG8, CDCA4, RABEP1, USH1C, H4C5,
DNAJB6, GJA8, FSTL5, NCKAP5L, KCNN1, PRXL2A, IKBKG, DOCK3, CMIP, ZMYND8, API5, DRAM2, GNG4, EPHX4, OR51F2, NDUFAF2, PGLYRP1, YME1L1, IPCEF1, RD3, ALAD, OR6S1, HDC, FIBCD1, NMNAT1,
BRD7, TBX19, RTP3, ABHD17A, PHLPP1, TEKT2, CCDC32, MFRP, MRGPRX2, POGZ, ELAVL3, RGS21, C3orf70, PHF2, ALDH3A2, MAP3K12, DNAJB14, METTL8, GMPR2, MAF1, CXCL3, HBD, GBA1, ATP13A2, ATAD3C,
POU2AF2, CHCHD3, ATP1A3, CRYGA, ADCY3, GXYLT2, HTRA2, RND1, GATAD1, CAMTA2, PHKG2, ITGA9, FXYD2, TRMT1L, HP1BP3, GCSH, BTBD17, LCMT1, FCGR2A, IST1, MAP7, DLX4, KLK11, PADI3, EPS8L3,
EGLN3, MBOAT4, MESP2, GNA11, TRPC4, CBX7, KRT13, NAPSA, RETREG3, PDZRN4, DGKE, PLBD2, SOWAHD, KICS2, PMM2, SPRN, MTMR3, TRIR, RUNX3, CDK2AP2, KCNMB2, ENPP7, SSH2, CD83, TUBB4A,
TNP2, STAG2, THNSL2, HMGN1, CCNF, LAP3, TJP2, TCEANC, PIGM, IFT56, GRSF1, TEX14, DMPK, FILIP1L, GRM1, DUXA, SUPT3H, CAB39, IGFL4, WASHC5, CEACAM8, ANKRD13B, TTC14, OSBPL9, DRAP1,
KRTAP4-8, STK32B, TOM1L1, NUDCD2, TBL1XR1, LRRC74A, TBL2, DGKA, HTR2B, KIF12, TOR1AIP2, TESPA1, HROB, DOK5, RBFOX1, CNTNAP3, KRT14, SP6, TAS2R38, KRT32, SLC35H1, KIR2DL3, EPC1
